Signature: Leukemia_Calln08_60genes
Species: Homo sapiens
Database: GeneSigDB
Description: Table 11 The CLL signature of miR-15a/16-1 down-regulated genes
Tissue: Leukemia
Study organism: Human
Platform: affy_U133Plus2
Source paper: PMID 18362358, Table111

Genes (42):
- ALDH6A1 (aldehyde dehydrogenase 6 family member A1)
- ARFIP1 (ARF interacting protein 1)
- ARV1 (ARV1 fatty acid homeostasis modulator)
- ASXL2 (ASXL transcriptional regulator 2)
- CARD8 (caspase recruitment domain family member 8)
- CDC14B (cell division cycle 14B)
- CPAP (centrosome assembly and centriole elongation protein)
- CREBL2 (cAMP responsive element binding protein like 2)
- ECHDC1 (ethylmalonyl-CoA decarboxylase 1)
- GOLGA5 (golgin A5)
- GOLPH3L (golgi phosphoprotein 3 like)
- GTF2H1 (general transcription factor IIH subunit 1)
- H3-3B (H3.3 histone B)
- HACE1 (HECT domain and ankyrin repeat containing E3 ubiquitin protein ligase 1)
- HDHD2 (haloacid dehalogenase like hydrolase domain containing 2)
- HERC6 (HECT and RLD domain containing E3 ubiquitin protein ligase family member 6)
- HSDL2 (hydroxysteroid dehydrogenase like 2)
- HSPA1A (heat shock protein family A (Hsp70) member 1A)
- JUN (Jun proto-oncogene, AP-1 transcription factor subunit)
- LARS1 (leucyl-tRNA synthetase 1)
- LYSET (lysosomal enzyme trafficking factor)
- MCL1 (MCL1 apoptosis regulator, BCL2 family member)
- MSH2 (mutS homolog 2)
- OMA1 (OMA1 zinc metallopeptidase)
- OSGEPL1 (O-sialoglycoprotein endopeptidase like 1)
- OTUD1 (OTU deubiquitinase 1)
- PDCD6IP (programmed cell death 6 interacting protein)
- PHKB (phosphorylase kinase regulatory subunit beta)
- PMS1 (PMS1 homolog 1, mismatch repair system component)
- PNN (pinin, desmosome associated protein)
- PRIM1 (DNA primase subunit 1)
- PTENP1 (phosphatase and tensin homolog pseudogene 1)
- RAD51C (RAD51 paralog C)
- RHOT1 (ras homolog family member T1)
- RIDA (reactive intermediate imine deaminase A)
- RNASEL (ribonuclease L)
- SLC35A1 (solute carrier family 35 member A1)
- SLC35B3 (solute carrier family 35 member B3)
- TIA1 (TIA1 cytotoxic granule associated RNA binding protein)
- UGDH (UDP-glucose 6-dehydrogenase)
- UGP2 (UDP-glucose pyrophosphorylase 2)
- ZNF559 (zinc finger protein 559)
